GO term: glycerol-3-phosphate dehydrogenase (quinone) activity
Species: Schizosaccharomyces pombe
Database: Gene Ontology annotations
Description: Catalysis of the reaction: sn-glycerol 3-phosphate + a quinone = glycerone phosphate + a quinol.
Identifier: GO:0004368
Parent terms: is a oxidoreductase activity, acting on the CH-OH group of donors, quinone or similar compound as acceptor
Aspect: molecular function
Evidence codes: IBA biological aspect of ancestor; IEA electronic annotation

Genes annotated directly (1):
- gut2 (glycerol-3-phosphate dehydrogenase Gut2): enables, IEA; IBA
